Organism: Homo sapiens
Source: Human Phenotype Ontology gene annotations

Genes with this phenotype in their diseases (2):
- LZTR1 (leucine zipper like post translational regulator 1): Noonan syndrome 10 (OMIM:616564, 2/2)
- SOS2 (SOS Ras/Rho guanine nucleotide exchange factor 2): Noonan syndrome 9 (OMIM:616559, 1/2)

Phenotype: Prominent corneal nerve fibers
Abnormal prominence of the corneal nerve fibers.
Identifier: HP:0010726
Synonyms: Myelinated corneal nerves; Peripheral corneal nerve myelination; Peripheral myelinating corneal nerve fibers; Prominent corneal nerve fibres; Visible corneal nerve fibers; Visible corneal nerve fibres
Parent terms: is a Abnormal corneal stroma morphology
